# ossifying fibroma

Organism: Rattus norvegicus
Source: Alliance of Genome Resources disease annotations
Evidence codes: IEA electronic annotation

A bone benign neoplasm that is located in the mouth and results in an overgrowth of gingival tissue due to irritation or trauma.

Associated genes (1):
- Men1 (menin 1): implicated via orthology, IEA based on Men1 (Mmu)

Identifier: DOID:180
Synonyms: fibro-osteoma; OSSIFYING FIBROMA OF THE JAW; Ossifying Fibromas
Parent terms: is a fibroma; is a bone benign neoplasm; is a Bone Tissue Neoplasms
